# MBD4 (methyl-CpG binding domain 4, DNA glycosylase)

Organism: Homo sapiens
Source: TFLink, small-scale evidence

Targets (5):
- AR (androgen receptor): chromatin immunoprecipitation assay, inferred by curator [GTRD, ReMap, TRRUST]; PMID 29087512, 22102282, 29126285, 27924024
- AURKA (aurora kinase A): chromatin immunoprecipitation assay, inferred by curator [GTRD, ReMap, TRRUST]; PMID 29087512, 29126285, 27924024, 16574658
- SULT2A1 (sulfotransferase family 2A member 1): inferred by curator [TRRUST]; PMID 19497978, 29087512
- UBE2C (ubiquitin conjugating enzyme E2 C): chromatin immunoprecipitation assay, inferred by curator [GTRD, ReMap, TRRUST]; PMID 21556051, 29087512, 29126285, 27924024
- VDR (vitamin D receptor): chromatin immunoprecipitation assay, inferred by curator [GTRD, ReMap, TRRUST]; PMID 29087512, 29126285, 27924024, 17229570
